regulation of phragmoplast microtubule organization
Arabidopsis thaliana, Gene Ontology annotations

Any process that modulates the frequency, rate or extent of phragmoplast microtubule organization.

Identifier: GO:2000694
Synonyms: regulation of phragmoplast microtubule cytoskeleton organization; regulation of phragmoplast microtubule organisation
Parent terms: is a regulation of microtubule cytoskeleton organization
Regulates: regulates phragmoplast microtubule organization
Aspect: biological process
Evidence codes: IBA biological aspect of ancestor; IEA electronic annotation; IMP mutant phenotype

Genes annotated directly (3):
- ATN (cyclin family): involved in, IEA
- DL1 (dynamin-like protein): involved in, IMP PMID:18256049
- NEDD1 (Transducin/WD40 repeat-like superfamily protein): acts upstream of or within, IMP PMID:19383896 | involved in, IBA
